TM31
Homo sapiens, Harmonizome dataset CCLE Cell Line Gene Expression Profiles

A immortal human brain-derived cell line cell that has the characteristics: Human cell line derived from astrocytoma developed in a patient with NF-1 (neurofibromatosis type 1) (Cell Line Ontology, CLO_0050635)

Set type: cell line
Association: gene-cell line associations by differential expression of gene across cell lines
Measurement: gene expression by microarray

High expression (379):
LOC100507534, LEMD2, C7orf57, RNF214, VPS8, FRMD5, IGF1R, TMEM117, TSPAN5, WDFY3, ELMOD1, LOC646268, PARG, PJA2, BACE1, TMEM179B, REEP3, TP53I11, SHC4, NEDD4, RBM7, DRP2, CRYBA1, WSCD1, MOV10L1,
SUSD5, SC5D, SORBS2, EGR2, ZNF365, TIMM23, LIMS1, CNTN1, SLC16A1, CMYA5, ADO, SOX3, UBE2D1, CDH13, LRRC2, EGF, NENF, GGH, ACVR2A, TTBK2, CPA6, KCNIP4, FLG, HTR7, ARHGEF4,
STAMBP, EIF2AK4, SYNJ2, MAML2, GTF2F2, GRIA3, ARLN, EN1, FRMPD4, ELSPBP1, CHST7, NES, VAT1L, POLR2B, NRBF2, GPM6B, ANKS1B, IFFO2, ATP1A1-AS1, METTL14, LY96, BEX1, ADGRA3, ASAP1, MSL3,
LGI1, DDX10, GLRB, RASAL2, GRB10, BBS7, MAD2L1, PLN, PCDH17, LOC100506047, PRSS35, PRKAB2, PRSS12, SLC44A5, SLC9B1, HS6ST2, CNIH3, ARID5B, STPG1, KLHDC8A, SNX9, ITGA7, MICA, FOXN3, POU3F2,
KCTD4, PIPOX, PLS3, EHD4, RTL9, VXN, CCNA2, LOC100132891, SHTN1, PLCE1, CDC50A, ARHGEF9, SLITRK2, TSPAN16, ULK2, PNMA2, RNF217, AQP11, CCDC149, LINC00052, GRIK4, PDPN, SRP72, ANKRA2, ARMH4,
ELFN2, DIABLO, MTMR10, EXT2, COL17A1, UBR1, AVEN, SLC30A9, LOC100129034, AHCYL1, ILDR2, GRIA1, KIF13A, PAQR3, CHST8, KIRREL3, FEM1B, CASP7, MEGF8, IPMK, FTSJ1, SYTL5, CACHD1, TAB2, STARD3NL,
PHEX, SLC2A13, KCNIP1, TACC1, ZNF436, MAP2K4, LOC728392, LCA5, SLAIN2, PLEKHG1, PDZRN4, SRR, NTRK2, PACC1, E2F7, PRICKLE2, RWDD2A, DEPDC1, MED12L, EN2, GSPT2, FZD7, UBE2W, SERAC1, LOC729970,
OCIAD1, CREBL2, FUT8, VLDLR, MFSD2A, MBD2, MBTPS2, CERT1, DUSP16, NTRK3, PTPN9, CSDC2, GPC4, COL22A1, SNX19, NCOA4, SEMA4F, PDZRN3, FEM1C, CNR1, TMEM178A, ZSCAN26, PRPS2, BMAL2, HOXA4,
ARSJ, UPRT, RNF128, STEAP3, MAGI3, PTPRB, ZNF536, AKNAD1, EPHX4, SLC4A7, USP46, ADGRL3, PDP1, CCNB2, CRYBB1, SLC22A1, ACTR1B, HACD3, ATPAF2, CPNE4, KLHL5, PDHX, MTCL1, C12orf42, KIF4A,
ATP1A2, PDE4DIP, CD109, TTC39B, LRRC57, NEDD9, PPP1CB, ST8SIA2, SPATA4, HTT, RMDN3, ANKRD1, PLA2G4A, ZFHX4, CCDC102B, CNTN5, NRCAM, MAP3K4, EML1, SEL1L3, TAFA1, PCNX2, SEC24B, RPE65, SLCO5A1,
BICD1, DCAF5, RNF121, ABCB7, CAPN9, LRP4, EXOC6, OTUD7B, IQGAP3, RHOBTB1, ZBED11, DDIT4L, DMRT1, CD99, S1PR3, HERPUD2, TMEM86A, DAG1, IL17D, YIPF6, ELOC, CCDC70, EXTL3, ASB3, KCNJ6,
CCNB3, PTHLH, EBF4, CLC, CYTL1, LONRF2, GPC6, CD44, C11orf96, POPDC1, LYPD6, DISP1, CDAN1, TMX1, GID4, SLC46A3, RERGL, KIF17, CNN3, FIBIN, GSN, HYAL1, TPST2, C5orf46, ST7L,
RTKN2, AMBRA1, LRP6, EXOSC9, MSH3, CIART, ABCB4, EEA1, COL4A6, FBXL5, TMEM108, TM2D1, GPRASP3, TLR4, C15orf62, RND2, HLA-C, LHFPL2, GPAM, HHAT, CLASP1, PACS1, PITPNM3, FAM131B, SLC25A18,
STAU2, CATSPER1, RCAN2, CTTNBP2NL, FOXD1, SLC7A1, ABL2, OR2M4, SDK1, RNF139, OTOGL, SNX7, ANXA5, TMEM45A, GSTM4, RORB, MED29, SYT12, RASL11A, TYRO3, C4orf54, TENM2, EFEMP1, TMEM156, LRRC8C,
MYOZ2, MTMR1, CLIP4, ENTPD4, PORCN, PELI2, TLN2, LYPD1, GABARAPL1, FOXJ2, PRKACB, LPP, ELOVL6, RHOJ, S100A13, TLCD3A, SEPTIN10, BTN2A2, NLRX1, GNG12, MTMR2, EXOC5, GALNT2, SMG6, PURB,
SPECC1, KBTBD3, SLC5A3, KCNK13

Low expression (1003):
ZNF335 GHSR NDUFB4 MTMR8 SLC10A1 MPEG1 MGC27382 MUC5AC SLC23A3 LRRC3 GFM1 SLC13A3 LOC100130987 DCN TBX6 MRGPRX4 GCSAM DEFB121 SSX3 FAM217A CD8B C20orf203 FOXH1 CCER1 CNTNAP5
REM1 CD86 PCDHB9 AFF1 SLIRP-OT1 BMX NPFF PRCD RMP64 CCL22 EDDM3A CISH OR1I1 C10orf53 CTSG GFRA2 CACNG5 PCDHGC5 CASC2 LRRC56 NOS1AP DYRK1B LOC100507443 WIPF3 DDC
SSBP1 OR51B2 GNAO1 KRTAP3-1 FEV CDX1 HS3ST2 TRAJ28 LEKR1 SLC6A20 TRIM66 LINC01561 BSND MTSS1 FCRL5 NAA50 MARCHF10 SUCNR1 METTL8 OR1F1 SP5 MYO15A LRRC18 ZNF683 EXOC3L2
MORN5 GPR156 LOC285740 SPO11 KIAA0319 LOC155060 ZNF438 SPON1 MYOZ1 PTGDS DGKB LOC100506571 PIK3CD-AS1 SOX10 ZBTB11 SGSM1 CPNE7 KIF9 FITM1 PRR32 IL20RA RBPJL ARHGAP27P1 GSK3B PROSER3
CD4 NCAN PPIG KCNA6 PDE1B KHDRBS2 CYP3A43 LINC02145 ANGPTL6 SIGLEC9 LINC00174 FYB1 CCR5 ASB12 GRPEL2 C3orf49 TP53AIP1 ZNF513 RIOX1 TMEM277P CBR4 LOC340357 FOXA2 PARM1 C1orf210
FOXN2 GZMH HPX DMRTB1 OXT ATP12A PRDM16 OTX2 DLGAP2 LOC100506236 FERD3L PLA2G4F NODAL TFAP4 POGLUT1 SCML4 LOC644135 RHAG SH2D3C GJD4 LOC100506405 ACVR1C ODF1 USF3 MAPK15
DECR2 NDUFAB1 EWSAT1 CFAP69 BAAT NMD3 LGI3 ANKRD53 GPRIN1 NR1I2 JAML IDI2 KIF25-AS1 ADM5 KRT74 LOC100505841 KLHL9 PDCD6 NYAP1 ZNF324B C15orf32 LUZP2 TIMMDC1 TRIM41 MED25
TRAV39 NFAM1 COL24A1 IGKC RBMY3AP SPACA1 CRYBB3 SIT1 PNLIPRP1 YBX2 EEF1AKMT1 TMEM72-AS1 ZNF221 IFNL2 PTH2 OR2J2 RD3 ZNF503-AS2 SRD5A2 PAX1 KLK8 ABCC5 RBP5 SLC6A19 MADCAM1
MGC15885 LINC00161 CSAD ATP2C2 CYP2B7P BATF2 DISP3 GARIN5A KRTAP4-7 OR5V1 G6PC2 TSNAXIP1 TP53TG5 IQCE SPDEF GABRG2 ZNF718 PGM5 LINC02716 ATP1A4 BRAT1 RADIL ATP4B PLAAT2 CFAP298
ATAD3A TRPM6 FMO4 IGKV4-1 AQP6 CASP10 ADAMTS2 NIPAL2 CPS1-IT1 LRRC58 IGSF3 MAOB NPPA RPL13AP17 IL17C EFCAB13 LOC51145 SPATA2 FAT2 INE1 PCSK4 IL5RA DEFB129 CCDC191 C11orf42
C19orf25 PDE7B KLK7 ATG3 MTNR1A SERPINA12 SLC7A14 C4BPA DNAJC5G ESR2 PEG3-AS1 CYP4F12 PTCHD4 GP6 OR1Q1 LCE3D KCNJ8 SULT1C2 EFNA5 FAM181A MYO15B CD33 LINC00593 SYT7 RMDN2
MYH8 LINC00543 MIR3936HG NTNG1 GTF2E1 CBLL2 SLC6A14 INSM2 AJAP1 UCK2 LINC00410 MMP25 TMEM145 PPP3CA LINC00901 LOC100505853 EID1 TRIM67 FGF3 DAND5 ACAP3 DSCR4 OR2L2 SSX5 PAPSS1
HPCA SMOC2 PTK6 ACAN RAB3IL1 NPFFR1 CDKN2A-AS1 CCDC24 BMP15 ENOSF1 GPR174 LRP2 GNRHR CNBD2 RIMS4 CD180 NFKBID SPATA19 RBM27 CPA3 NUTM1 MMP28 CABP4 TDRD1 NAALADL1
SMARCAD1 LYVE1 IL36RN ABI3 KCNQ3 RENBP COX7B2 NPHS1 CLBA1 LOC388942 TIPE2 PTCHD1 PLA2G5 MPHOSPH10 AKAIN1 LOC100505622 INTS12 SLC5A1 KLK4 GLRA1 GLIS1 PRSS30P CYTH4 P2RX2 HLA-DOA
NUDT10 TAS2R4 ZNF598 FHIP1A CFAP53 DNAJB13 JAK3 SIGIRR FUT3 TDRG1 LOC100507501 KLHL26 RABIF WDR72 WFDC8 STK11IP STKLD1 IL19 SSBP4 CYP2C9 SCN1A OGFOD2 ANKRD7 CELF3 DNAI2
HIF3A CDHR3 FTHL17 EMX2OS GPD1 WFDC12 LYZL6 KCNK17 SFRP2 RNF39 CACNG6 CPPED1 FLT3 ZC3H15 DNASE1L3 LOC729173 RDH16 NT5C1A ARL9 NRXN1 ZBTB32 LOC171391 A4GNT COX6C LOC692247
CFAP57 FER1L4 DIDO1 CD79B SORCS2 PIGY SFTPD HAPLN2 FCRL1 HSPB9 PCDHA9 ITGAD ALDH1A2 MYO18B PTCH2 GGTA1P MAGI2-AS3 CD3E HSD3B1 TAL1 DENND1C GH2 ABHD10 SERPINA9 CCDC171
DNMT3L PAK6-AS1 GPR45 KRT4 CACNA2D2 PPP3CA-DT KRTAP17-1 PCDHGB5 KLHL17 MYH1 RBFOX1 TKTL1 SPIRE2 EDA BRWD1-AS1 TRIM50 ASCL2 KCNJ3 CSMD1 CBFA2T3 TSEN2 C21orf58 CHODL MBP FPR2
ELAVL4 IL26 TNF CCDC184 DES DENND3 RPP38 CDX2 PI3 CLEC1A PRG2 CD79A LOC400548 NLRP8 PDCD1 SYNDIG1L IL3RA FRG1 CDH19 DHDH ZNF8 OVGP1 LRRN3 GNA14 GVINP1
PLAC4 RHBG NPRL3 TNFSF15 IQUB FPR3 ADAT3 PJVK FLJ39080 PRSS53 ZC3H12D AHSP CHRND ADCYAP1R1 GABRA4 CCL13 LOC339874 ADAM18 IQCH BLCAP PLA2G3 PRKCB ERBB4 HNF1B ADAMTS14
XYLT1 AVP PTGER1 RNF212 MAP1A ANKRD16 PRPF40A HUNK FAM217B TSPEAR-AS2 DUOX2 RGS5 LOC400620 FXYD3 PIRT AGXT2 ALK KIAA1671 SLC52A1 ADAM6 KEL GAS7 PNPLA4 IGLV4-3 FAM107A
KRABD1-AS1 NEURL3 RNF133 LINC01555 HNF4A KLHDC7A IQCK APOH EFCAB5 ARHGAP28 DKKL1 POU5F2 GTPBP8 DLL4 BICDL1 CD1B PTCRA ADAMTS13 NUDT13 KLK11 ACSM3 KIAA1755 CSH2 TCF7 GMNC
EPO SPATA33 KCNC2 GTPBP4 GET4 LILRA5 RIC3 PRR5 PYM1 DRG2 PDE4C MAPRE3 LIPF LOC100507477 TMEM105 IRF4 TERT HSPA14 DMRTA2 ZFAS1 ZNF480 PLIN5 RAB39A EPCIP-AS1 DYNC2I1
EMILIN3 SPRR2G SH3TC2 TMPRSS6 CSF2RA SLC66A1LP GAS2 QTRT2 STK32C ALOX12P2 EPN1 PRELP KCNRG SIRT6 SNTG1 CDK5RAP1 CXCR6 ANGPT4 ZFP2 BCS1L LOC100507560 CA14 ATP2B2 LINC01588 PNPLA2
SLC16A11 SAA3P NIBAN3 GRIA4 NAT2 SFTPB LOC100129098 UBASH3A LOC283335 KCNA5 RGN GLDN PCSK6 FAM227B TEX41 UQCC4 HIGD1B SYT9 CELA3B SSTR3 SULT4A1 RNLS MTPAP ACVRL1 CLIC6
CLCA4 CALN1 SRL DLC1 D2HGDH MUCL3 ZNF446 P2RX3 LOC100505664 DSCAM KCNJ15 VIT ARMC6 LAIR2 AMER2 AURKC MAPK10 LTB WSCD2 CFAP47 GPR25 TNNC2 TMEM171 GPX5 FOXI1
NDUFAF6 GAL3ST2 CDH26 TMEM52 SLC27A5 GRWD1 MYO16 SAXO5 STXBP5L LGALS13 CEACAM21 PWWP2B TMEM39A IMMP2L HHLA1 LPO MFAP4 IHH PTER WNT8B MRAP KAT2A COX14 TRAV20 FBXL19-AS1
KPNA4 SHCBP1L ACE EGOT CDHR1 XIST PCSK9 OCA2 LOC284788 MCRS1 LIPJ SP8 TMCO5A UPK2 KNG1 CHRNE DCT IL18RAP DDA1 MMP9 PAH DNAAF3 ACRV1 LOC100049716 CFAP74
RNASE2CP LTK TNRC18 CECR2 ANGPTL4 FBP1 SLC4A4 ZMYND11 DBH-AS1 CRX PDE11A AK5 KCNIP2 CYBB HRH3 SH2B1 SCN3B PCDH12 GPX2 ISLR2 ZNF503-AS1 OR2W1 SEL1L2 EARS2 APOB
SCGB1A1 HOXD12 ATP1B2 SLC6A2 MAP3K8 SPATA31F2P NDN CATSPERZ NPY6RP NTF3 FCRL3 PRKCG MPV17L DIRC1 SLC1A6 KCNH7 CYBA SYCE3 SLC22A2 WDR90 CASP2 MED26 LOC153684 DEFA6 LAMA3
LOC100506498 MMP13 GPR18 TAAR8 MNMIP1 IGSF9 CACNB2 KRT36 MRI1 AQP9 LUZP4 DRICH1 AURKAIP1 GLP1R NSUN2 CD19 FGL2 IL33R KLHL8 RBAK TPD52L2 RAB3C LOC100128751 CTLA4 LTBR
ADAMTS20 MKLN1 FLJ31356 NUDT9 PPP1R17 MYBPC2 DDX31 KLF14 ZFAT WNT4 ASMTL-AS1 CYTH1 C11orf65 TUBB1 TRAV10 GP2 SPINK4 TARBP2 ZNF587B HSPA12B SYS1 KCNK5 GZMK ZDHHC22 SH2D4A
PNCK IRF8 FAM171A2 TSSK6 C16orf78 CFAP157 SDHC UPF2 USP15 TMPRSS2 DCAF13 CLEC5A SERPINA2 SMC1B BARHL1 RASL12 TPD52 B3GALT4 NLRP3 LMNTD1 CMTM7 FAM163A POMC ZNF385D SUN5
PGAM5 LRRC71 LOC100507461 CNTNAP2 ADCY10 ZFC3H1 MNX1 DLGAP3 RABEP2 AKAP3 ATP2B3 DRC1 TRPM5 BPI ELAVL2 CPB1 XDH GPHN NPM2 COL10A1 MFSD1 BPIFA3 LOC100507642 LEP BRSK2
MPL NF1 ARRB1 KLHL1 H1-7 HTR4 ADAM1A LYPD3 KCNN1 SLC19A4P SNCG WNK2 IFT81 B9D2 RAI2 STAC3 FMO2 GUSBP1 RIF1 LMTK1 SAFB2 SLC24A3 C10orf62 GPR12 CBLB
KLK6 JCHAIN CHMP2A CPLX2 ADCY8 PKD1L1 PRSS33 LILRB3 GPBAR1 GUCA1A TBX21 C5orf63 SEMA4D ALOX15 ABCC9 NRSN1 UCKL1 ST8SIA3 LOC728613 DDX27 ATP13A5 RELN PUS7 HEXA-AS1 VWA3A
PDZK1IP1 UTS2 LOC389906 HAO2 CRYGD PRMT8 BCL11B TMEM267 HS3ST5 CNTN2 PAXBP1-AS1 RSRC1 FAM135B ZNF474 NEK8 KCNK10 RIOX2 IFT57 PMS1 PRRG3 LOC100506526 SERPINA10 SLC24A2 KIF26A MIR9-1HG
LACRT THRSP TSSK3 CSRNP3 LINC00475 RBM46 SLC4A1 SHH CD1A PEBP4 PPA2 PLIN1 VWA7 TMC2 RUNDC3A ZNF280D ATR MFSD6L SMCO1 SPOCK2 FAM174B SPINK6 LUC7L3 BAIAP2L1 PHOSPHO2
ANAPC7 TRAV8-6 LOC283856 KRR1 SLAMF6 CHST15 EDN3 RSPH4A ITM2A SIGLEC7 ZBED2 TESPA1 CCNL2 POU1F1 SEPHS1 ADGRF1 MRNIP KLK2 ANKFN1 FOCAD LOC388882 CCR4 ADARB2-AS1 CD200 LOC284600
TMPRSS3 DPM1 PCDHGA10 SDAD1 MTNR1B ULK4 CSN3 TXNDC2 CDHR2 BMP8A C11orf16 PVRIG ITGA9 NAT8B PVALB UBAP2 ADAM33 ROR2 GZMB FGF14 GCHFR MSR1 TMEM132E CYP3A4 EPB41L4A
AP1S3 LOC100506122 CDC123
